Organism: Homo sapiens
Source: Gene Ontology annotations
Aspect: molecular function
Evidence codes: IEA electronic annotation

Genes annotated directly (2):
- SLC15A1 (solute carrier family 15 member 1): enables, IEA
- SLC15A2 (solute carrier family 15 member 2): enables, IEA

Further genes annotated to more specific terms (11):
- ABCB9 (ATP binding cassette subfamily B member 9)
- ABCC1 (ATP binding cassette subfamily C member 1 (ABCC1 blood group))
- ABCC4 (ATP binding cassette subfamily C member 4 (PEL blood group))
- ABCC5 (ATP binding cassette subfamily C member 5)
- GJA1 (gap junction protein alpha 1)
- MFSD1 (major facilitator superfamily domain containing 1)
- SLC13A3 (solute carrier family 13 member 3)
- SLC15A3 (solute carrier family 15 member 3)
- SLC15A4 (solute carrier family 15 member 4)
- SLC25A39 (solute carrier family 25 member 39)
- SLC25A40 (solute carrier family 25 member 40)

GO term: oligopeptide transmembrane transporter activity
Enables the transfer of oligopeptides from one side of a membrane to the other. Oligopeptides are molecules that contain a small number (2 to 20) of amino-acid residues connected by peptide linkages.
Identifier: GO:0035673
Parent terms: is a transmembrane transporter activity
Child terms with annotated genes: ABC-type oligopeptide transporter activity (1); tripeptide transmembrane transporter activity (9); dipeptide transmembrane transporter activity (5)
